autosomal dominant intellectual developmental disorder 42
Drosophila melanogaster, Alliance of Genome Resources disease annotations

An autosomal dominant intellectual developmental disorder that has material basis in an autosomal dominant mutation of the GNB1 gene on chromosome 1p36.33.

Identifier: DOID:0070072
Synonyms: autosomal dominant mental retardation 42; autosomal dominant non-syndromic intellectual disability 42; GLOBAL DEVELOPMENTAL DELAY-NEURO-OPHTHALMOLOGICAL ABNORMALITIES-SEIZURES-INTELLECTUAL DISABILITY SYNDROME; INTELLECTUAL DISABILITY, AUTOSOMAL DOMINANT 42; MRD42
Parent terms: is a autosomal dominant intellectual developmental disorder
Evidence codes: IEA electronic annotation

Associated genes (1):
- Gbeta13F (G protein beta subunit 13F): implicated via orthology, IEA based on GNB1 (Hsa)
